Organism: Homo sapiens
Source: Harmonizome dataset COSMIC Cell Line Gene Mutation Profiles
Set type: cell line
Association: gene-cell line associations by mutation of gene in cell line
Measurement: gene mutation by data aggregation

Genes (446):
HIVEP3, HNRNPCL1, AGRP, CLGN, ITGAV, SEZ6L, EP300, ATXN3, TLL2, SMARCA4, PCDHA6, PPP1CC, CERS6, MTCL1, OTOP2, ZNF226, WDFY3, ADAMTS1, PKHD1, HYDIN, EFEMP1, FTCD, PRDM16, ATXN7, CDH20,
PCDHGA4, IRS4, PELP1, CRTC3, FBXO34, ABCC3, PCDHA4, MYH8, TNN, SNX16, ZBTB46, ZNF169, CNTROB, CHRM1, GNE, PLEKHA7, LOXHD1, RTL5, RPL36, OBSCN, ATF3, PCDHA5, EXTL1, ANK3, WDPCP,
ABCA13, CCL28, CASKIN2, FBN2, FMO1, BICRA, IFT122, TMEM200A, SBF2, ZNF823, RAB29, NARS1, DNAH1, POLD1, PCDHA1, ZRANB2, CACNA2D3, FLYWCH1, LCLAT1, ANKRD26, PCDHA9, SRBD1, DDX12P, TBX18, XIRP2,
EXOC3, CCKAR, SERPINB7, KIAA1671, RALGPS2, MAP1A, IGF2R, KIT, PIK3CA, ANKFN1, SOCS7, EPHB6, TM4SF1, SMG1, CAMTA1, TSPEAR, FZD1, FBXO43, INO80E, TET1, XIRP1, COL13A1, CSMD3, MAS1L, BBS4,
PCLO, CPXM2, CHSY3, TMPRSS6, PIP4K2C, RGR, MBP, SLC6A3, URB1, OSR1, SPR, EPS8L3, APC, VEGFC, IL1RAP, TBCE, UTP20, GEMIN4, MAP3K20, CACNA1C, RALYL, COL19A1, PCDHA3, NEUROG3, WNT2,
FLRT1, ACE, OR10H3, KIF27, PCDH1, PNPLA7, PRPF40B, MRGPRX4, CC2D1A, SORL1, ARAF, AGBL1, UXS1, DNAH3, NEB, ABCC1, TMEM177, GPLD1, TAS2R10, TNPO1, TEKT4, KDM5A, TTN, FSTL5, KLF4,
HORMAD1, ZCCHC4, ZNF30, CYP26B1, CUL3, TBC1D29P, CTBP2, TULP3, AOX1, LRRC4C, RGL3, ARSJ, ATG9A, SV2C, TSPAN14, GRAMD1B, HGD, STAT4, MAGEB6, PLCH1, NBPF10, B3GALNT2, WDR72, OR13F1, ZNF519,
HTATIP2, ANKRD36C, OR2T4, MCF2, PCDHA12, HSPG2, GARIN4, GPR61, SLC38A11, FAM163A, ALDH3A2, PCDHA13, PRAM1, EEF1A1, CLEC10A, PCDHAC1, BCL6B, SLC10A2, STRIP1, SPATA31D4, PRODH2, RAD51AP2, PSME4, FADS2, CLASP2,
AR, CBLB, MCM5, TPO, LZTS2, TMEM132B, MRPS9, PTPRD, ZSCAN5C, TRIM34, CHD5, H2BC18, HIGD1A, CFAP92, GPR37, GBA1, NOX4, SYNJ2, ZNF725P, VPS13D, MAGI1, HABP2, VWA8, DYNC2LI1, BCO2,
MFSD8, TRAPPC8, TTC13, PCDHA10, UGT2A1, PRAMEF2, GABRG3, DIAPH2, CIAO3, TAS2R30, SPATA31D1, NOL10, EIF4G2, HSPA8, QRICH1, PDE4DIP, PDZRN3, DDB2, TPH1, ANTXR1, FTMT, TMEM79, IQGAP3, PCDHA8, WWC2,
COL9A1, LRRTM4, CRNN, C2CD3, FEN1, GPR176, TMED10, PLK4, ERBB4, FLNC, ACTN1, NFRKB, SYDE2, NEK10, TDRD5, PCDHA2, ADGB, DMKN, CTNNA3, SERPINB11, SAR1B, SNAP47, ASIC3, RFX2, DNMT3L,
ZNF213, ZNF649, LUM, WDR90, CNOT12, HDAC3, IGSF9B, USPL1, FCGBP, SKIC3, CLDN1, COL12A1, RAB32, EXOC6, AKAP12, NAT2, PSG9, DEPDC5, BTN1A1, TRAF5, CAPN1, HMGXB4, TRMT44, MFAP3L, KRTAP5-7,
BLTP1, GAS6, CEMIP, MKI67, CSPG4, CDHR1, ITPR1, DRC10, POU4F3, SLC15A5, SON, STAT3, ANKIB1, SAXO1, ZNF827, DST, ZNF384, TRIM6-TRIM34, FAM13C, MOS, ADAMTS20, EEFSEC, SLC9A4, DCC, MACF1,
COX20, SCAPER, SLC13A5, HOXC11, EFTUD2, TEC, EIF4G3, DCDC2, ADCY1, GPRC5D, MYO18B, ACSL6, PKN1, KCNA1, IFT140, F3, PTPRU, WNT16, PSIP1, SEMA3D, DPP6, CARD14, FNTA, PZP, LGR4,
LIMCH1, ICE1, UNC13B, ZNF79, B3GAT1, TAF1L, PAAF1, USH2A, ZNF462, ADGRA1, RAP1GAP, DSCAM, ADH1B, ATG2A, SNX33, ANGPTL1, TLE3, RYR3, DDX17, KRT78, SLFN12, CDH10, PDGFB, SUGP2, VWF,
KRTAP10-1, HMCN1, PRAME, IKBIP, BCOR, CDH2, GFRA2, SYNGR1, ELL, CDR1, PPP6R1, ZNF705A, ACTR8, PARP16, TH, ZBTB47, FLNA, MYLK, TNFAIP3, UPK2, APCDD1, UBP1, GRIA2, KIF21A, TUBA3C,
COL4A2, COL6A6, GALC, LIN9, BAZ2B, RSPO3, HHIP, VPS13A, ZNF598, CDH4, CD163L1, PCDH7, SLC22A3, LRP1B, MGRN1, F11, BTNL2, SPATA21, UNC5D, ZSCAN1, MON2, ZNF558, HSPA4L, DCHS2, PTPN14,
A2ML1, ATR, TNR, ZC3H3, SUV39H1, NUDT4, ADAMTS9, DENND6B, COL16A1, PCDHA7, PTPRG, AP1M1, GALNT14, PDE3A, PALB2, PCDHAC2, PAXIP1, ANKRD30BL, PCDHA11, GRIN2A, LRIT3

Gene list: HDLM-2
